Phenotype: posterior dorsal histoblast nest abdominal 1
Species: Drosophila melanogaster
Database: FlyBase phenotype annotations (phenotypic class, or the anatomical structure affected)
Description: Bilaterally-paired histoblast nest found in the epidermis of abdominal segment 1. This nest is found in a posterior dorsal position and contains approximately 6 cells.
Identifier: FBbt:00001810
Parent terms: is a posterior dorsal histoblast nest abdominal; part of larval abdominal segment 1

Genes whose perturbation gives this phenotype (1):
- Egfr (Epidermal growth factor receptor): Egfr<top-CA> PMID:28306127; Egfr<f7> PMID:28306127
